Tp53 (transformation related protein 53)
Mus musculus, TFLink, small-scale evidence

Targets (235):
- Aamp: chromatin immunoprecipitation assay, inferred by curator [GTRD, TRED]; PMID 27924024, 17202159
- Abcb1a: chromatin immunoprecipitation assay, inferred by curator [GTRD, TRED]; PMID 27924024, 17202159
- Abcb1b: chromatin immunoprecipitation assay, inferred by curator [GTRD, TRED, TRRUST]; PMID 11313959, 17202159, 29087512, 27924024
- Abcc1: chromatin immunoprecipitation assay, inferred by curator [GTRD, TRRUST]; PMID 9865734, 29087512, 27924024
- Acta1: inferred by curator [TRED]; PMID 17202159
- Adgrb1: inferred by curator [TRRUST]; PMID 29087512, 11875720
- Afp (alpha fetoprotein): chromatin immunoprecipitation assay, inferred by curator [GTRD, TRRUST]; PMID 15657445, 29087512, 27924024
- Agt: inferred by curator [TRRUST]; PMID 23019230, 29087512
- Agtr1a: inferred by curator [TRRUST]; PMID 23019230, 29087512
- Akt1: chromatin immunoprecipitation assay, inferred by curator [GTRD, TRED]; PMID 27924024, 17202159
- Amelx: inferred by curator [TRRUST]; PMID 9189625, 29087512
- Ankrd1: inferred by curator [TRRUST]; PMID 20599664, 29087512
- Apaf1: chromatin immunoprecipitation assay, inferred by curator [GTRD, TRED, TRRUST]; PMID 11389439, 12883670, 11896574, 27924024, 11591730, 18951482 and 2 more
- Aqp3 (aquaporin 3): chromatin immunoprecipitation assay, inferred by curator [GTRD, TRED]; PMID 27924024, 17202159
- Atf3: chromatin immunoprecipitation assay, inferred by curator [GTRD, TRRUST]; PMID 21927023, 29087512, 18445702, 27924024
- Atm: chromatin immunoprecipitation assay, inferred by curator [GTRD, TRED]; PMID 27924024, 17202159
- Axl: chromatin immunoprecipitation assay, inferred by curator [GTRD, TRRUST]; PMID 29087512, 22989750, 27924024
- Bak1: chromatin immunoprecipitation assay, inferred by curator [GTRD, TRRUST]; PMID 22671997, 29087512, 27924024
- Banp: chromatin immunoprecipitation assay, inferred by curator [GTRD, TRED]; PMID 27924024, 17202159
- Bax: chromatin immunoprecipitation assay, inferred by curator [GTRD, TRED, TRRUST]; PMID 20546728, 17145718, 12942774, 22532570, 10566557, 21859835 and 9 more
- Bbc3: chromatin immunoprecipitation assay, inferred by curator [GTRD, TRED, TRRUST]; PMID 20546728, 27924024, 17202159, 29087512, 21092747, 25522273
- Bcl2: chromatin immunoprecipitation assay, inferred by curator [GTRD, TRED, TRRUST]; PMID 21859835, 16294215, 17913397, 27924024, 17202159, 29087512
- Bdkrb2: chromatin immunoprecipitation assay, inferred by curator [GTRD, TRED]; PMID 27924024, 17202159
- Birc5: chromatin immunoprecipitation assay, inferred by curator [GTRD, TRED, TRRUST]; PMID 17202159, 27924024, 29087512, 11714700
- Bltp3a: inferred by curator [TRRUST]; PMID 29087512, 18220474; chromatin immunoprecipitation assay, inferred by curator [GTRD, TRRUST]; PMID 29087512, 27924024, 18220474
- Btg2: chromatin immunoprecipitation assay, inferred by curator [GTRD, TRRUST]; PMID 29087512, 18445702, 27924024
- Cables1: chromatin immunoprecipitation assay, inferred by curator [GTRD, TRED]; PMID 27924024, 17202159
- Cables2: chromatin immunoprecipitation assay, inferred by curator [GTRD, TRED]; PMID 27924024, 17202159
- Casp3: chromatin immunoprecipitation assay, inferred by curator [GTRD, TRRUST]; PMID 21859835, 29087512, 27924024
- Casp6: chromatin immunoprecipitation assay, inferred by curator [GTRD, TRRUST]; PMID 18064040, 29087512, 27924024
- Casp7: chromatin immunoprecipitation assay, inferred by curator [GTRD, TRRUST]; PMID 18064040, 29087512, 27924024
- Casp8: chromatin immunoprecipitation assay, inferred by curator [GTRD, TRRUST]; PMID 22010212, 29087512, 27924024
- Ccna2: chromatin immunoprecipitation assay, inferred by curator [GTRD, TRRUST]; PMID 8641461, 29087512, 27924024
- Ccnb1: chromatin immunoprecipitation assay, inferred by curator [GTRD, TRED, TRRUST]; PMID 10051609, 11892838, 27924024, 17202159, 29087512
- Ccnb2 (cyclin B2): chromatin immunoprecipitation assay, inferred by curator [GTRD, TRRUST]; PMID 27924024, 29087512, 15831478
- Ccnd1: chromatin immunoprecipitation assay, inferred by curator [GTRD, TRED]; PMID 27924024, 17202159
- Ccng1: chromatin immunoprecipitation assay, inferred by curator [GTRD, TRED]; PMID 27924024, 17202159
- Cd82: chromatin immunoprecipitation assay, inferred by curator [GTRD, TRED]; PMID 27924024, 17202159
- Cdc25c: chromatin immunoprecipitation assay, inferred by curator [GTRD, TRED]; PMID 27924024, 17202159
- Cdc42: chromatin immunoprecipitation assay, inferred by curator [GTRD, TRED]; PMID 27924024, 17202159
- Cdk2: chromatin immunoprecipitation assay, inferred by curator [GTRD, TRRUST]; PMID 12732645, 29087512, 27924024
- Cdk5: chromatin immunoprecipitation assay, inferred by curator [GTRD, TRRUST]; PMID 24341977, 29087512, 27924024
- Cdkn1a: chromatin immunoprecipitation assay, inferred by curator [GTRD, TRED, TRRUST]; PMID 18645021, 8616838, 12942774, 18049480, 22499945, 14759370 and 33 more
- Cdkn1b: chromatin immunoprecipitation assay, inferred by curator [GTRD, TRRUST]; PMID 27924024, 29087512, 15988033
- Cdkn1c: inferred by curator [TRRUST]; PMID 29087512, 16258268
- Cdkn2a: chromatin immunoprecipitation assay, inferred by curator [GTRD, TRED]; PMID 27924024, 17202159
- Cdkn2c: chromatin immunoprecipitation assay, inferred by curator [GTRD, TRRUST]; PMID 27924024, 29087512, 15680327
- Chek1 (checkpoint kinase 1): chromatin immunoprecipitation assay, inferred by curator [GTRD, TRED, TRRUST]; PMID 17202159, 29087512, 27924024, 11599922
- Chek2: chromatin immunoprecipitation assay, inferred by curator [GTRD, TRED]; PMID 27924024, 17202159
- Ckap2: chromatin immunoprecipitation assay, inferred by curator [GTRD, TRRUST]; PMID 16061649, 29087512, 27924024
- Ckm: inferred by curator [ORegAnno, PAZAR, TRRUST]; PMID 26578589, 9690516, 18971253, 7488858, 29087512
- Cks1b: chromatin immunoprecipitation assay, inferred by curator [GTRD, TRRUST]; PMID 17377499, 29087512, 27924024
- Col2a1: inferred by curator [TRRUST]; PMID 29087512, 24192518
- Csn3: inferred by curator [TRED]; PMID 17202159
- Csnk2a2: chromatin immunoprecipitation assay, inferred by curator [GTRD, TRED]; PMID 27924024, 17202159
- Cxcr2 (C-X-C motif chemokine receptor 2): inferred by curator [TRRUST]; PMID 29087512, 23869868
- Cyp1b1: chromatin immunoprecipitation assay, inferred by curator [GTRD, TRED]; PMID 27924024, 17202159
- D7Ertd443e: inferred by curator [TRRUST]; PMID 20843368, 29087512
- Daglb: chromatin immunoprecipitation assay, inferred by curator [GTRD, TRED]; PMID 27924024, 17202159
- Ddit4 (DNA-damage-inducible transcript 4): chromatin immunoprecipitation assay, inferred by curator [GTRD, TRED, TRRUST]; PMID 21896779, 27924024, 18445702, 17202159, 29087512
- Dnmt1: chromatin immunoprecipitation assay, inferred by curator [GTRD, TRED]; PMID 27924024, 17202159
- Dusp1: chromatin immunoprecipitation assay, inferred by curator [GTRD, TRRUST]; PMID 29087512, 27924024, 23149933
- Dusp2: chromatin immunoprecipitation assay, inferred by curator [GTRD, TRRUST]; PMID 12673251, 29087512, 27924024
- Dusp4: chromatin immunoprecipitation assay, inferred by curator [GTRD, TRRUST]; PMID 29087512, 16778175, 27924024
- Dyrk1a: chromatin immunoprecipitation assay, inferred by curator [GTRD, TRRUST]; PMID 24341977, 29087512, 27924024
- E2f1: chromatin immunoprecipitation assay, inferred by curator [GTRD, TRRUST]; PMID 8557038, 29087512, 27924024
- E4f1: chromatin immunoprecipitation assay, inferred by curator [GTRD, TRRUST]; PMID 10644996, 29087512, 27924024
- Edil3: inferred by curator [TRRUST]; PMID 29087512, 24192518
- Eef1a1: chromatin immunoprecipitation assay, inferred by curator [GTRD, TRED]; PMID 27924024, 17202159
- Eef1a2: inferred by curator [TRED]; PMID 17202159
- Egfr: inferred by curator [TRED]; PMID 17202159
- Egr1: chromatin immunoprecipitation assay, inferred by curator [GTRD, TRED, TRRUST]; PMID 16990849, 17202159, 29087512, 27924024
- Ei24: inferred by curator [TRED, TRRUST]; PMID 10594026, 17202159, 29087512
- Elf4: chromatin immunoprecipitation assay, inferred by curator [GTRD, TRRUST]; PMID 20805247, 29087512, 27924024
- Epcam: inferred by curator [TRRUST]; PMID 29087512, 20052801
- Epha2: chromatin immunoprecipitation assay, inferred by curator [GTRD, TRED]; PMID 27924024, 17202159
- Erbb2: chromatin immunoprecipitation assay, inferred by curator [GTRD, TRED]; PMID 27924024, 17202159
- Fas: chromatin immunoprecipitation assay, inferred by curator [GTRD, TRED, TRRUST]; PMID 12118319, 27924024, 17202159, 29087512, 15865927
- Fdxr: chromatin immunoprecipitation assay, inferred by curator [GTRD, TRED]; PMID 27924024, 17202159
- Fkbp3: chromatin immunoprecipitation assay, inferred by curator [GTRD, TRED]; PMID 27924024, 17202159
- Fos: chromatin immunoprecipitation assay, inferred by curator [GTRD, TRRUST]; PMID 8604347, 10214938, 27924024, 29087512, 9696032
- Foxm1: inferred by curator [TRRUST]; PMID 29087512, 25482129, 21518729
- Foxo3: chromatin immunoprecipitation assay, inferred by curator [GTRD, TRRUST]; PMID 20564353, 29087512, 27924024, 10051583
- Foxp3: inferred by curator [TRRUST]; PMID 29087512, 24006461
- Fpr1: inferred by curator [TRRUST]; PMID 29087512, 19037090
- Gabre: inferred by curator [TRRUST]; PMID 29087512, 23474441; inferred by curator [TRRUST]; PMID 29087512, 23474441
- Gadd45a: chromatin immunoprecipitation assay, inferred by curator [GTRD, TRED, TRRUST]; PMID 17599061, 10566557, 18445702, 27924024, 17202159, 29087512
- Gap43: inferred by curator [TRRUST]; PMID 29087512, 19057620
- Gdf15: chromatin immunoprecipitation assay, inferred by curator [GTRD, TRED, TRRUST]; PMID 15897808, 16154591, 12082608, 18445702, 27924024, 17202159 and 1 more
- Gja5: inferred by curator [TRED]; PMID 17202159
- Glipr1: chromatin immunoprecipitation assay, inferred by curator [GTRD, TRED, TRRUST]; PMID 11971968, 17202159, 29087512, 27924024
- Gsk3b: chromatin immunoprecipitation assay, inferred by curator [GTRD, TRRUST]; PMID 24341977, 29087512, 27924024
- Gsn (gelsolin): chromatin immunoprecipitation assay, inferred by curator [GTRD, TRED]; PMID 27924024, 17202159
- Gtse1: chromatin immunoprecipitation assay, inferred by curator [GTRD, TRED, TRRUST]; PMID 17202159, 27924024, 29087512, 9724637
- Hdgf: chromatin immunoprecipitation assay, inferred by curator [GTRD, TRRUST]; PMID 16987236, 29087512, 27924024
- Hgf: chromatin immunoprecipitation assay, inferred by curator [GTRD, TRRUST]; PMID 9023107, 29087512, 27924024
- Hic1: inferred by curator [TRED]; PMID 17202159
- Hipk1: chromatin immunoprecipitation assay, inferred by curator [GTRD, TRED]; PMID 27924024, 17202159
- Hipk2: chromatin immunoprecipitation assay, inferred by curator [GTRD, TRRUST]; PMID 29087512, 27924024, 11740489
- Hmox1: chromatin immunoprecipitation assay, inferred by curator [GTRD, TRRUST]; PMID 27924024, 22670665, 29087512, 21552291
- Hnrnpab: chromatin immunoprecipitation assay, inferred by curator [GTRD, TRED]; PMID 27924024, 17202159
- Hras: chromatin immunoprecipitation assay, inferred by curator [GTRD, TRED, TRRUST]; PMID 17202159, 11127813, 29087512, 27924024
- Hspa1b: chromatin immunoprecipitation assay, inferred by curator [GTRD, TRRUST]; PMID 17251428, 29087512, 27924024
- Id2: chromatin immunoprecipitation assay, inferred by curator [GTRD, TRRUST]; PMID 27924024, 29087512, 21608079
- Ifi202b: inferred by curator [TRRUST]; PMID 11013253, 29087512
- Igf1r: inferred by curator [TRRUST]; PMID 29087512, 17600529
- Ing1: chromatin immunoprecipitation assay, inferred by curator [GTRD, TRED]; PMID 27924024, 17202159
- Inha: inferred by curator [TRED]; PMID 17202159
- Ins2: inferred by curator [TRRUST]; PMID 29087512, 22242153
- Insr: chromatin immunoprecipitation assay, inferred by curator [GTRD, TRRUST]; PMID 8665514, 29087512, 27924024
- Irs3: inferred by curator [TRED]; PMID 17202159
- Kit: inferred by curator [TRED]; PMID 17202159
- Klf2: chromatin immunoprecipitation assay, inferred by curator [GTRD, TRRUST]; PMID 29087512, 27924024, 23202365
- Klf4: chromatin immunoprecipitation assay, inferred by curator [GTRD, TRRUST]; PMID 10749849, 29087512, 27924024
- Krt19 (keratin 19): inferred by curator [TRED, TRRUST]; PMID 17202159, 11146550, 29087512
- Lif: chromatin immunoprecipitation assay, inferred by curator [GTRD, TRRUST]; PMID 29087512, 27924024, 18046411
- Ltf: chromatin immunoprecipitation assay, inferred by curator [GTRD, TRRUST]; PMID 15265983, 29087512, 27924024
- Map4: chromatin immunoprecipitation assay, inferred by curator [GTRD, TRRUST]; PMID 29087512, 27924024, 10521394
- Mapk1 (mitogen-activated protein kinase 1): chromatin immunoprecipitation assay, inferred by curator [GTRD, TRRUST]; PMID 18310282, 29087512, 27924024
- Mapk3: chromatin immunoprecipitation assay, inferred by curator [GTRD, TRED]; PMID 27924024, 17202159
- Mcm7: chromatin immunoprecipitation assay, inferred by curator [GTRD, TRRUST]; PMID 27924024, 29087512, 15899946
- Mcts1: chromatin immunoprecipitation assay, inferred by curator [GTRD, TRRUST]; PMID 21138557, 29087512, 27924024
- Mdm2: chromatin immunoprecipitation assay, inferred by curator [GTRD, TRED, TRRUST]; PMID 17202159, 19357310, 17086174, 12942774, 10566557, 20080206 and 11 more
- Mdm4: chromatin immunoprecipitation assay, inferred by curator [GTRD, TRED]; PMID 27924024, 17202159
- Met: inferred by curator [TRRUST]; PMID 7728766, 29087512, 21831840; chromatin immunoprecipitation assay, inferred by curator [GTRD, TRED]; inferred by curator [TRED]; PMID 27924024, 17202159
- Mgmt: chromatin immunoprecipitation assay, inferred by curator [GTRD, TRED, TRRUST]; PMID 17202159, 27924024, 29087512, 17564708
- Mki67: chromatin immunoprecipitation assay, inferred by curator [GTRD, TRED]; PMID 27924024, 17202159
- Mmp2: chromatin immunoprecipitation assay, inferred by curator [GTRD, TRED, TRRUST]; PMID 17202159, 18980971, 29087512, 27924024
- Mt1: chromatin immunoprecipitation assay, inferred by curator [GTRD, TRRUST]; PMID 29087512, 27924024, 18337454
- Mxi1: chromatin immunoprecipitation assay, inferred by curator [GTRD, TRRUST]; PMID 27924024, 29087512, 21665145
- Myc: chromatin immunoprecipitation assay, inferred by curator [GTRD, TRRUST]; PMID 22986743, 9632756, 29087512, 27924024
- Myod1: inferred by curator [TRRUST]; PMID 1647009, 29087512
- Myog (myogenin): inferred by curator [TRRUST]; PMID 25501595, 29087512
- Nanog: inferred by curator [ORegAnno, PAZAR, TRRUST]; PMID 26578589, 24126347, 18971253, 15619621, 29087512
- Ndrg1: chromatin immunoprecipitation assay, inferred by curator [GTRD, TRRUST]; PMID 29087512, 18445702, 27924024
- Neurod2: inferred by curator [TRRUST]; PMID 29087512, 25533343
- Nfkb1: chromatin immunoprecipitation assay, inferred by curator [GTRD, TRRUST]; PMID 27924024, 29087512, 15988033
- Nkx2-5 (NK2 homeobox 5): inferred by curator [TRRUST]; PMID 25677450, 29087512
- Nkx3-1: inferred by curator [TRED, TRRUST]; PMID 17202159, 29087512, 15735665
- Nos2: chromatin immunoprecipitation assay, inferred by curator [GTRD, TRED]; PMID 27924024, 17202159
- Notch1: chromatin immunoprecipitation assay, inferred by curator [GTRD, TRRUST]; PMID 27924024, 14991602, 20442293, 17344417, 29087512, 17353266
- Nr0b2: chromatin immunoprecipitation assay, inferred by curator [GTRD, TRRUST]; PMID 22034226, 29087512, 27924024
- Nr3c1: inferred by curator [TRRUST]; PMID 17150106, 29087512
- Nupr1: chromatin immunoprecipitation assay, inferred by curator [GTRD, TRRUST]; PMID 27924024, 29087512, 11896600
- Or10a4 (olfactory receptor family 10 subfamily A member 4): inferred by curator [TRRUST]; PMID 21821060, 29087512; inferred by curator [TRRUST]; PMID 21821060, 29087512
- Pappa: inferred by curator [TRRUST]; PMID 21829624, 29087512
- Pax2: inferred by curator [TRRUST]; PMID 29087512, 22984579
- Pcbp2: chromatin immunoprecipitation assay, inferred by curator [GTRD, TRRUST]; PMID 29087512, 19357310, 27924024
- Pcna: chromatin immunoprecipitation assay, inferred by curator [GTRD, TRRUST]; PMID 7909518, 29087512, 27924024
- Pdgfrb: inferred by curator [TRRUST]; PMID 15265983, 29087512
- Per2: inferred by curator [TRRUST]; PMID 29087512, 24051492
- Perp: chromatin immunoprecipitation assay, inferred by curator [GTRD, TRED, TRRUST]; PMID 14707288, 17202159, 29087512, 27924024
- Pias3: chromatin immunoprecipitation assay, inferred by curator [GTRD, TRED, TRRUST]; PMID 11877452, 17202159, 29087512, 27924024
- Pidd1: chromatin immunoprecipitation assay, inferred by curator [GTRD, TRED]; PMID 27924024, 17202159
- Pik3ca: chromatin immunoprecipitation assay, inferred by curator [GTRD, TRED]; PMID 27924024, 17202159
- Pkd1: chromatin immunoprecipitation assay, inferred by curator [GTRD, TRRUST]; PMID 16931520, 29087512, 27924024
- Plaat3 (phospholipase A and acyltransferase 3): chromatin immunoprecipitation assay, inferred by curator [GTRD, TRRUST]; PMID 25024203, 29087512, 27924024
- Plk3 (polo like kinase 3): chromatin immunoprecipitation assay, inferred by curator [GTRD, TRED]; PMID 27924024, 17202159; inferred by curator [TRRUST]; PMID 29087512, 18445702
- Pmaip1: chromatin immunoprecipitation assay, inferred by curator [GTRD, TRED, TRRUST]; PMID 17202159, 15598651, 29087512, 27924024
- Pml: chromatin immunoprecipitation assay, inferred by curator [GTRD, TRED, TRRUST]; PMID 17202159, 29087512, 27924024, 14992722
- Pmp2: inferred by curator [TRRUST]; PMID 29087512, 9528859
- Polk (polymerase (DNA directed), kappa): chromatin immunoprecipitation assay, inferred by curator [GTRD, TRED, TRRUST]; PMID 17202159, 29087512, 15202001, 27924024
- Poll: chromatin immunoprecipitation assay, inferred by curator [GTRD, TRRUST]; PMID 29087512, 15202001, 27924024
- Ppia: chromatin immunoprecipitation assay, inferred by curator [GTRD, TRED]; PMID 27924024, 17202159
- Prnp: inferred by curator [TRRUST]; PMID 24339999, 29087512
- Prodh: chromatin immunoprecipitation assay, inferred by curator [GTRD, TRED]; PMID 27924024, 17202159
- Prox1: inferred by curator [TRRUST]; PMID 29087512, 22827438
- Psen1: chromatin immunoprecipitation assay, inferred by curator [GTRD, TRRUST]; PMID 10805794, 29087512, 27924024
- Psme3: chromatin immunoprecipitation assay, inferred by curator [GTRD, TRRUST]; PMID 27924024, 29087512, 24157709
- Psrc1: chromatin immunoprecipitation assay, inferred by curator [GTRD, TRED, TRRUST]; PMID 12082536, 17202159, 29087512, 27924024
- Pten: chromatin immunoprecipitation assay, inferred by curator [GTRD, TRED, TRRUST]; PMID 17202159, 29087512, 27924024, 11545734
- Ptgds: inferred by curator [TRRUST]; PMID 17675519, 29087512
- Ptgs2: chromatin immunoprecipitation assay, inferred by curator [GTRD, TRED, TRRUST]; PMID 17202159, 10196169, 29087512, 27924024
- Ptk2: chromatin immunoprecipitation assay, inferred by curator [GTRD, TRRUST]; PMID 18493017, 29087512, 27924024, 17999388
- Ptprv (protein tyrosine phosphatase receptor type V): inferred by curator [TRRUST]; PMID 29087512, 16107883
- Ramp2: inferred by curator [TRED]; PMID 17202159
- Rap2b (RAP2B, member of RAS oncogene family): inferred by curator [TRRUST]; PMID 23535297, 29087512
- Rchy1: chromatin immunoprecipitation assay, inferred by curator [GTRD, TRRUST]; PMID 22673504, 29087512, 27924024
- Reep5: inferred by curator [TRRUST]; PMID 8557038, 29087512
- Rela (Rela proto-oncogene, NFKB subunit): chromatin immunoprecipitation assay, inferred by curator [GTRD, TRRUST]; PMID 27924024, 29087512, 15988033
- Ret: inferred by curator [TRED]; PMID 17202159
- Rhoa: chromatin immunoprecipitation assay, inferred by curator [GTRD, TRED]; PMID 27924024, 17202159
- Rhob: chromatin immunoprecipitation assay, inferred by curator [GTRD, TRED]; PMID 27924024, 17202159
- Rps6ka1: chromatin immunoprecipitation assay, inferred by curator [GTRD, TRRUST]; PMID 29087512, 27924024, 15073170
- Rrm2b: chromatin immunoprecipitation assay, inferred by curator [GTRD, TRRUST]; PMID 27924024, 29087512, 19837670
- Runx1: inferred by curator [TRRUST]; PMID 29087512, 23679839
- S100a4: chromatin immunoprecipitation assay, inferred by curator [GTRD, TRED]; PMID 27924024, 17202159
- Sall2: chromatin immunoprecipitation assay, inferred by curator [GTRD, TRRUST]; PMID 24040083, 29087512, 27924024
- Scn3b: chromatin immunoprecipitation assay, inferred by curator [GTRD, TRED]; PMID 27924024, 17202159
- Serpinb5 (serine (or cysteine) peptidase inhibitor, clade B, member 5): chromatin immunoprecipitation assay, inferred by curator [GTRD, TRED, TRRUST]; PMID 17202159, 29087512, 17700520, 27924024
- Serpine1: inferred by curator [TRRUST]; PMID 17172853, 29087512
- Sesn1: chromatin immunoprecipitation assay, inferred by curator [GTRD, TRRUST]; PMID 19226370, 29087512, 27924024
- Sesn2: chromatin immunoprecipitation assay, inferred by curator [GTRD, TRED]; PMID 27924024, 17202159
- Sgpp1: chromatin immunoprecipitation assay, inferred by curator [GTRD, TRED]; PMID 27924024, 17202159
- Siah1a: chromatin immunoprecipitation assay, inferred by curator [GTRD, TRED]; PMID 27924024, 17202159
- Siah1b: inferred by curator [TRED, TRRUST]; PMID 17202159, 14985507, 29087512, 15835302
- Siah2: chromatin immunoprecipitation assay, inferred by curator [GTRD, TRED]; PMID 27924024, 17202159
- Sin3a (SIN3 transcription regulator family member A): chromatin immunoprecipitation assay, inferred by curator [GTRD, TRRUST]; PMID 18212064, 29087512, 27924024
- Sirt1: chromatin immunoprecipitation assay, inferred by curator [GTRD, TRED]; PMID 27924024, 17202159
- Siva1: chromatin immunoprecipitation assay, inferred by curator [GTRD, TRRUST]; PMID 15105421, 29087512, 27924024
- Slc19a2: chromatin immunoprecipitation assay, inferred by curator [GTRD, TRRUST]; PMID 12031504, 29087512, 27924024
- Slc2a4: chromatin immunoprecipitation assay, inferred by curator [GTRD, TRRUST]; PMID 23462193, 29087512, 27924024
- Slc6a6: chromatin immunoprecipitation assay, inferred by curator [GTRD, TRRUST]; PMID 12163498, 29087512, 27924024
- Sltm: chromatin immunoprecipitation assay, inferred by curator [GTRD, TRRUST]; PMID 7728766, 29087512, 27924024, 21831840
- Smad3: chromatin immunoprecipitation assay, inferred by curator [GTRD, TRRUST]; PMID 29087512, 21900401, 27924024
- Smurf1: chromatin immunoprecipitation assay, inferred by curator [GTRD, TRRUST]; PMID 25855145, 29087512, 27924024
- Sod2: chromatin immunoprecipitation assay, inferred by curator [GTRD, TRRUST]; PMID 19226370, 29087512, 27924024
- Spp1: chromatin immunoprecipitation assay, inferred by curator [GTRD, TRED]; PMID 27924024, 17202159
- Src: chromatin immunoprecipitation assay, inferred by curator [GTRD, TRRUST]; PMID 18310282, 29087512, 27924024
- Srebf1: chromatin immunoprecipitation assay, inferred by curator [GTRD, TRRUST]; PMID 27924024, 29087512, 12734185
- Ssrp1: chromatin immunoprecipitation assay, inferred by curator [GTRD, TRED]; PMID 27924024, 17202159
- Steap3: inferred by curator [TRRUST]; PMID 29087512, 18617898
- Stmn1: chromatin immunoprecipitation assay, inferred by curator [GTRD, TRED]; PMID 27924024, 17202159
- Tcf4: chromatin immunoprecipitation assay, inferred by curator [GTRD, TRRUST]; PMID 29087512, 27924024, 14990988
- Tcf7l2: chromatin immunoprecipitation assay, inferred by curator [GTRD, TRRUST]; PMID 29087512, 27924024, 14990988
- Tep1: chromatin immunoprecipitation assay, inferred by curator [GTRD, TRED]; PMID 27924024, 17202159
- Tert (telomerase reverse transcriptase): chromatin immunoprecipitation assay, inferred by curator [GTRD, TRED, TRRUST]; PMID 17202159, 29087512, 18754863, 27924024
- Tff2: inferred by curator [TRRUST]; PMID 29087512, 19541923
- Thbs1 (thrombospondin 1): inferred by curator [TRRUST]; PMID 12942774, 17056717, 19826414, 22028325, 29087512
- Tnfrsf10b: chromatin immunoprecipitation assay, inferred by curator [GTRD, TRED, TRRUST]; PMID 21927023, 17202159, 29087512, 27924024
- Topors (topoisomerase I binding, arginine/serine-rich): chromatin immunoprecipitation assay, inferred by curator [GTRD, TRED]; PMID 27924024, 17202159
- Tpt1: chromatin immunoprecipitation assay, inferred by curator [GTRD, TRRUST]; PMID 10753197, 9177263, 21245169, 20395368, 12165856, 22989750 and 6 more
- Traf4: chromatin immunoprecipitation assay, inferred by curator [GTRD, TRED]; PMID 27924024, 17202159
- Trp53: chromatin immunoprecipitation assay, inferred by curator [GTRD, TRRUST]; PMID 16990849, 22532570, 29087512, 27924024
- Trp53inp1: chromatin immunoprecipitation assay, inferred by curator [GTRD, TRED, TRRUST]; PMID 17202159, 29087512, 18445702, 27924024
- Trp63: inferred by curator [TRED]; PMID 17202159
- Trp73 (transformation related protein 73): chromatin immunoprecipitation assay, inferred by curator [GTRD, TRRUST]; PMID 16990849, 29087512, 17693405, 27924024
- Tyms: chromatin immunoprecipitation assay, inferred by curator [GTRD, TRRUST]; PMID 9260894, 29087512, 21351099, 27924024
- Tyr: inferred by curator [TRED]; PMID 17202159
- Tyrp1: inferred by curator [TRED]; PMID 17202159
- Uhrf1: chromatin immunoprecipitation assay, inferred by curator [GTRD, TRRUST]; PMID 29087512, 27924024, 18220474
- Upp1: chromatin immunoprecipitation assay, inferred by curator [GTRD, TRED, TRRUST]; PMID 11559567, 27924024, 17202159, 29087512, 22611086
- Wfdc18: inferred by curator [TRED]; PMID 17202159
- Wrn: chromatin immunoprecipitation assay, inferred by curator [GTRD, TRED]; PMID 27924024, 17202159
- Zfp385a: chromatin immunoprecipitation assay, inferred by curator [GTRD, TRRUST]; PMID 18418387, 29087512, 27924024
